Set: Congenital Absence Of Germinal Epithelium Of Testes
Species: Homo sapiens
Database: Harmonizome dataset DisGeNET Gene-Disease Associations
Link: https://www.disgenet.org/browser/0/1/0/C1384583
Set type: disease
Association: gene-disease associations curated from genetic association studies
Measurement: genetic association by data aggregation from genome-wide association and other genetic association studies

Genes (78):
- CCND1 (cyclin D1)
- INSL3 (insulin like 3)
- CASP3 (caspase 3)
- CYP11A1 (cytochrome P450 family 11 subfamily A member 1)
- LRP6 (LDL receptor related protein 6)
- TEX101 (testis expressed 101)
- CFTR (CF transmembrane conductance regulator)
- TSPY10 (testis specific protein Y-linked 10)
- SPATA16 (spermatogenesis associated 16)
- IGF1 (insulin like growth factor 1)
- SIN3A (SIN3 transcription regulator family member A)
- HSD3B2 (hydroxy-delta-5-steroid dehydrogenase, 3 beta- and steroid delta-isomerase 2)
- HSPB3 (heat shock protein family B (small) member 3)
- RAD21L1 (RAD21 cohesin complex component like 1)
- DAZ2 (deleted in azoospermia 2)
- NR0B1 (nuclear receptor subfamily 0 group B member 1)
- CLDN11 (claudin 11)
- CCNA1 (cyclin A1)
- BRD2 (bromodomain containing 2)
- BCL2 (BCL2 apoptosis regulator)
- PIK3CA (phosphatidylinositol-4,5-bisphosphate 3-kinase catalytic subunit alpha)
- PIK3CD (phosphatidylinositol-4,5-bisphosphate 3-kinase catalytic subunit delta)
- SPMIP6 (sperm microtubule inner protein 6)
- REC8 (REC8 meiotic cohesin complex component)
- LRRC8A (leucine rich repeat containing 8 VRAC subunit A)
- GAPDH (glyceraldehyde-3-phosphate dehydrogenase)
- TSPY3 (testis specific protein Y-linked 3)
- BPY2 (basic charge Y-linked 2)
- ING2 (inhibitor of growth family member 2)
- HSFY1 (heat shock transcription factor Y-linked 1)
- HSPB2 (heat shock protein family B (small) member 2)
- DAZ1 (deleted in azoospermia 1)
- HSPA4L (heat shock protein family A (Hsp70) member 4 like)
- CDY2B (chromodomain Y-linked 2B)
- HSPB1 (heat shock protein family B (small) member 1)
- CYP17A1 (cytochrome P450 family 17 subfamily A member 1)
- PABPC1 (poly(A) binding protein cytoplasmic 1)
- GNRHR (gonadotropin releasing hormone receptor)
- PLK4 (polo like kinase 4)
- FANCM (FA complementation group M)
- CDY1 (chromodomain Y-linked 1)
- RANBP3 (RAN binding protein 3)
- FGF9 (fibroblast growth factor 9)
- GJA1 (gap junction protein alpha 1)
- CDK2 (cyclin dependent kinase 2)
- FASLG (Fas ligand)
- SPATA9 (spermatogenesis associated 9)
- HSPA2 (heat shock protein family A (Hsp70) member 2)
- NUPR1 (nuclear protein 1, transcriptional regulator)
- PABPC3 (poly(A) binding protein cytoplasmic 3)
- IL1RN (interleukin 1 receptor antagonist)
- DDX4 (DEAD-box helicase 4)
- ETV5 (ETS variant transcription factor 5)
- PGAM1 (phosphoglycerate mutase 1)
- SPATA17 (spermatogenesis associated 17)
- PIK3CB (phosphatidylinositol-4,5-bisphosphate 3-kinase catalytic subunit beta)
- HSFY2 (heat shock transcription factor Y-linked 2)
- FANCA (FA complementation group A)
- SNRNP70 (small nuclear ribonucleoprotein U1 subunit 70)
- APC (APC regulator of Wnt signaling pathway)
- PRPS2 (phosphoribosyl pyrophosphate synthetase 2)
- INHBB (inhibin subunit beta B)
- KNL1 (kinetochore scaffold 1)
- TSPY1 (testis specific protein Y-linked 1)
- NPHS2 (NPHS2 stomatin family member, podocin)
- DDR1 (discoidin domain receptor tyrosine kinase 1)
- DDX3Y (DEAD-box helicase 3 Y-linked)
- CYP2R1 (cytochrome P450 family 2 subfamily R member 1)
- CYP19A1 (cytochrome P450 family 19 subfamily A member 1)
- ESX1 (ESX homeobox 1)
- DKKL1 (dickkopf like acrosomal protein 1)
- ADGRG6 (adhesion G protein-coupled receptor G6)
- USP9Y (ubiquitin specific peptidase 9 Y-linked)
- PIK3CG (phosphatidylinositol-4,5-bisphosphate 3-kinase catalytic subunit gamma)
- AMH (anti-Mullerian hormone)
- FGF5 (fibroblast growth factor 5)
- CDY2A (chromodomain Y-linked 2A)
- DMC1 (DNA meiotic recombinase 1)
